GO term: endothelial cell apoptotic process
Species: Sus scrofa
Database: Gene Ontology annotations
Description: Any apoptotic process in an endothelial cell. An endothelial cell comprises the outermost layer or lining of anatomical structures and can be squamous or cuboidal.
Identifier: GO:0072577
Synonyms: apoptosis of endothelial cells; endothelial cell programmed cell death by apoptosis; killing of endothelial cells; programmed cell death of endothelial cells by apoptosis; programmed cell death, endothelial cells
Parent terms: is a apoptotic process
Aspect: biological process
Evidence codes: IEA electronic annotation

Genes annotated directly (2):
- TNF (tumor necrosis factor): involved in, IEA
- HIPK1 (homeodomain interacting protein kinase 1): involved in, IEA
